Organism: Arabidopsis thaliana
Source: Gene Ontology annotations
Aspect: molecular function
Evidence codes: IBA biological aspect of ancestor; IEA electronic annotation

Genes annotated directly (2):
- PCNA2 (proliferating cell nuclear antigen 2): enables, IEA; IBA
- PCNA1 (proliferating cellular nuclear antigen 1): enables, IEA; IBA

GO term: DNA polymerase processivity factor activity
An enzyme regulator activity that increases the processivity of polymerization by DNA polymerase, by allowing the polymerase to move rapidly along DNA while remaining topologically bound to it.
Identifier: GO:0030337
Synonyms: processivity clamp
Parent terms: is a enzyme activator activity
